regulation of neurotransmitter secretion (GO:0046928)
Drosophila melanogaster, FlyEnrichr library GO Biological Process GeneRIF Predicted zscore

Set type: genes predicted for the term from their co-expression with genes already linked to it

Genes (97):
- sano (serrano)
- Nmdar1 (NMDA receptor 1)
- vari (varicose)
- slo (slowpoke)
- Khc-73 (Kinesin heavy chain 73)
- Mmp2 (Matrix metalloproteinase 2)
- Sp1 (Sp1)
- sdk (sidekick)
- grh (grainy head)
- unc79 (uncoordinated 79)
- Fife (fife)
- NaCP60E (Na channel protein 60E)
- Piezo (piezo)
- Mhcl (Myosin heavy chain-like)
- Inx2 (Innexin 2)
- tkv (thickveins)
- heph (hephaestus)
- bs (blistered)
- ab (abrupt)
- ogre (optic ganglion reduced)
- bab2 (bric a brac 2)
- hppy (happyhour)
- Dll (Distal-less)
- nompC (no mechanoreceptor potential C)
- Dscam2 (Down syndrome cell adhesion molecule 2)
- Syt1 (Synaptotagmin 1)
- DopEcR (Dopamine/Ecdysteroid receptor)
- sli (slit)
- Ten-a (Tenascin accessory)
- B-H1 (BarH1)
- drl (derailed)
- ed (echinoid)
- syd (sunday driver)
- esn (espinas)
- noc (no ocelli)
- Dad (Daughters against dpp)
- emc (extra macrochaetae)
- crb (crumbs)
- beta-Spec (beta Spectrin)
- Vav (Vav guanine nucleotide exchange factor)
- stan (starry night)
- Ca-alpha1D (Ca[2+]-channel protein alpha[[1]] subunit D)
- Gli (Gliotactin)
- Syn (Synapsin)
- RyR (Ryanodine receptor)
- unc80 (uncoordinated 80)
- oc (ocelliless)
- Cirl (Calcium-independent receptor for alpha-latrotoxin)
- LIMK1 (LIM domain kinase 1)
- Sh (Shaker)
- pyd (polychaetoid)
- Nrg (Neuroglian)
- GluClalpha (Glutamate-gated chloride channel subunit alpha)
- cac (cacophony)
- boss (bride of sevenless)
- lbl (ladybird late)
- CanA1 (Calcineurin A1)
- rn (rotund)
- Asx (Additional sex combs)
- qvr (quiver)
- hbs (hibris)
- sas (stranded at second)
- dac (dachshund)
- Nrx-IV (Neurexin IV)
- Cad96Ca (Cadherin 96Ca)
- sgg (shaggy)
- siz (schizo)
- flfl (falafel)
- sky (skywalker)
- Toll-7 (Toll-7)
- Cadps (Calcium-dependent secretion activator)
- wit (wishful thinking)
- Fas3 (Fasciclin 3)
- trn (tartan)
- rg (rugose)
- ths (thisbe)
- dnr1 (defense repressor 1)
- 18w (18 wheeler)
- pk (prickle)
- tutl (turtle)
- sca (scabrous)
- dally (division abnormally delayed)
- Dab (Disabled)
- sdt (stardust)
- bowl (brother of odd with entrails limited)
- na (narrow abdomen)
- Scr (Sex combs reduced)
- Calx (Na/Ca-exchange protein)
- sinu (sinuous)
- Sema2b (Semaphorin 2b)
- RhoGAP100F (Rho GTPase activating protein at 100F)
- ds (dachsous)
- lap (like-AP180)
- pan (pangolin)
- hth (homothorax)
- Rbp (RIM-binding protein)
- ft (fat)
